Disease: Primitive reflexes (palmomental, snout, glabellar)
Species: Homo sapiens
Database: DisGeNET, all sources
UMLS: C1838319
Class: Finding

Score 0.1 to 0.3 (14):
DNMT1, GM2A, HADHA, HADHB, MAPT, PSEN1, ALDH18A1, ST3GAL3, TYROBP, CTSF, DPM2, SPG21, JPH3, PIEZO2
